primary autosomal recessive microcephaly 28
Drosophila melanogaster, Alliance of Genome Resources disease annotations

A primary autosomal recessive microcephaly that is characterized by reduced head size (down to -8 SD) and variably impaired intellectual development apparent from early childhood and that has material basis in homozygous mutation in the RRP7A gene on chromosome 22q13.

Identifier: DOID:0051039
Synonyms: MCPH28
Parent terms: is a autosomal recessive primary microcephaly
Evidence codes: IEA electronic annotation

Associated genes (1):
- CG9107 (uncharacterized protein): implicated via orthology, IEA based on RRP7A (Hsa)
